Set: Abnormal Response To New Environment (MP:0001413)
Species: Mus musculus
Database: Enrichr library KOMP2 Mouse Phenotypes 2022
Set type: genes associated with a phenotype
Resource: https://www.mousephenotype.org/

Genes (21):
Xylb, Pbx3, Trpc3, Tulp3, Abcd4, Rbfox3, Prkab1, Ptk7, Nsun2, Mysm1, Ankrd11, Marchf9, Capzb, Adgrb1, Rhbdf2, Cyb561, Mier1, Mab21l4, Herc3, Mybpc3, Myo10
